complement activation, alternative pathway
Sus scrofa, Gene Ontology annotations

Any process involved in the activation of any of the steps of the alternative pathway of the complement cascade which allows for the direct killing of microbes and the regulation of other immune processes.

Identifier: GO:0006957
Synonyms: complement cascade, alternative pathway
Parent terms: is a complement activation; is a innate immune response
Aspect: biological process
Evidence codes: IEA electronic annotation; ISS sequence or structural similarity

Genes annotated directly (5):
- C5 (complement C5): involved in, ISS
- CFB (complement factor B): involved in, ISS; IEA
- C3 (complement C3): involved in, ISS
- CFP (complement factor properdin): involved in, IEA
- CFD (complement factor D): involved in, ISS; IEA
